Organism: Aspergillus nidulans FGSC A4
Source: Gene Ontology annotations
Aspect: molecular function
Evidence codes: IEA electronic annotation

Genes annotated directly (1):
- pkaR: enables, IEA

Further genes annotated to more specific terms (1):
ANIA_00813

GO term: cAMP-dependent protein kinase regulator activity
Modulation of the activity of the enzyme cAMP-dependent protein kinase.
Identifier: GO:0008603
Synonyms: 3',5' cAMP-dependent protein kinase regulator activity; 3',5'-cAMP-dependent protein kinase regulator activity; adenosine 3',5'-cyclophosphate-dependent protein kinase regulator activity; cyclic AMP-dependent protein kinase regulator activity
Parent terms: is a protein kinase regulator activity
Child terms with annotated genes: cAMP-dependent protein kinase inhibitor activity (2)
